Organism: Gallus gallus
Source: Gene Ontology annotations
Aspect: biological process
Evidence codes: IBA biological aspect of ancestor; IEA electronic annotation

Genes annotated directly (1):
- MCUR1: involved in, IBA; IEA

Genes annotated directly: involved in, IEA (4):
- MICU2
- RAP1GDS1 (Rap1 GTPase-GDP dissociation stimulator 1)
- MCU
- TGM2 (transglutaminase 2)

GO term: positive regulation of mitochondrial calcium ion concentration
Any process that increases the concentration of calcium ions in mitochondria.
Identifier: GO:0051561
Synonyms: elevation of calcium ion concentration in mitochondria; elevation of calcium ion concentration in mitochondrion; elevation of mitochondrial calcium ion concentration; mitochondrial calcium ion concentration elevation
Parent terms: is a mitochondrial calcium ion homeostasis
